Organism: Schizosaccharomyces pombe
Source: PomBase single-locus phenotype annotations

Genes whose perturbation gives this phenotype (1):
- ter1 (ncRNA): ter1delta (deletion, gel electrophoresis) PMID:31980821

Phenotype: subtelomere expansion during G0
A physical cellular phenotype in which a subtelomeric region (STE1) adjacent to telomeric repeats is duplicated by homologous recombination.
Identifier: FYPO:0007414
Synonyms: amplification of subtelomeric regions in G0; STE1 expansion during G0; STEEx during G0; subtelomere amplification during G0; subtelomere expansion during cell quiescence; subtelomere expansion during quiescence
Parent terms: is a abnormal telomere morphology during G0
